autistic disorder
Homo sapiens, Alliance of Genome Resources disease annotations

An autism spectrum disorder that is characterized by symptoms across all three symptom domains (communication, social, restricted repetitive interests and behaviors), delayed language development, and symptom onset prior to age 3 years.

Identifier: DOID:12849
Synonyms: autism; AUTISM WITH OR WITHOUT SEIZURES; autistic behavior; AUTISTIC DISORDER OF CHILDHOOD ONSET; autistic disorders; childhood autism
Parent terms: is a autism spectrum disorder
Child terms with annotated genes: adenylosuccinase lyase deficiency (1); Timothy syndrome (4); macrocephaly-autism syndrome (1); chromosome 16p11.2 deletion syndrome, 593-kb (35); branched-chain keto acid dehydrogenase kinase deficiency (1); intellectual disability-severe speech delay-mild dysmorphism syndrome (1)
Evidence codes: IAGP association of genotype and phenotype; IDA direct assay; IEA electronic annotation; IEP expression pattern

Associated genes (47):
- ANK2 (ankyrin 2): implicated via orthology, IEA based on Ank2 (Mmu)
- C4B (complement C4B (Chido/Rodgers blood group)): implicated, IAGP PMID:20452682
- CCL2 (C-C motif chemokine ligand 2): marker, IEP PMID:21095018
- CNTNAP2 (contactin associated protein 2): implicated, IAGP; IAGP PMID:18179894
- DAB1 (DAB adaptor protein 1): marker, IEP PMID:15820235
- DISC1 (DISC1 scaffold protein): implicated, IAGP PMID:21569632; IAGP PMID:18317464
- EN2 (engrailed homeobox 2): implicated, IAGP PMID:15024396
- FOXP2 (forkhead box P2): implicated, IAGP PMID:15108192; IAGP PMID:15737702
- GABRA2 (gamma-aminobutyric acid type A receptor subunit alpha2): implicated, IAGP PMID:16080114
- GABRA4 (gamma-aminobutyric acid type A receptor subunit alpha4): marker, IEP PMID:20066485 | implicated, IAGP PMID:16770606
- GABRA5 (gamma-aminobutyric acid type A receptor subunit alpha5): marker, IEP PMID:20066485
- GABRB1 (gamma-aminobutyric acid type A receptor subunit beta1): implicated, IAGP PMID:16770606 | marker, IEP PMID:20066485
- GABRB2 (gamma-aminobutyric acid type A receptor subunit beta2): implicated, IAGP PMID:16080114
- GABRR2 (gamma-aminobutyric acid type A receptor subunit rho2): implicated, IAGP PMID:16080114
- GLO1 (glyoxalase I): implicated, IAGP PMID:17346350
- GRM8 (glutamate metabotropic receptor 8): implicated, IAGP PMID:12676915
- GRN (granulin precursor): marker, IEP PMID:21892962
- GSTM1 (glutathione S-transferase mu 1): implicated, IAGP PMID:16472391
- HLA-DRB1 (major histocompatibility complex, class II, DR beta 1): implicated, IAGP PMID:21716163
- HOXA1 (homeobox A1): implicated, IAGP PMID:14960295
- HRAS (HRas proto-oncogene, GTPase): implicated, IAGP PMID:8098541
- HSPD1 (heat shock protein family D (Hsp60) member 1): implicated, IDA PMID:15138176
- IL6 (interleukin 6): marker, IEP PMID:26418275
- JARID2 (jumonji and AT-rich interaction domain containing 2): implicated, IAGP PMID:22681640
- KCNQ3 (potassium voltage-gated channel subfamily Q member 3): implicated, IAGP PMID:23596459
- KDM4C (lysine demethylase 4C): implicated, IAGP PMID:20410850
- KMT2E (lysine methyltransferase 2E (inactive)): implicated, IAGP PMID:25284784
- LAMB1 (laminin subunit beta 1): implicated, IAGP PMID:15523497
- MECP2 (methyl-CpG binding protein 2): implicated, IAGP PMID:15211631; IAGP
- MET (MET proto-oncogene, receptor tyrosine kinase): implicated, IAGP PMID:17053076
- MTR (5-methyltetrahydrofolate-homocysteine methyltransferase): implicated, IAGP PMID:19440165
- NF1 (neurofibromin 1): implicated, IAGP PMID:15389774
- NTRK2 (neurotrophic receptor tyrosine kinase 2): implicated, IAGP PMID:20662941
- PAX6 (paired box 6): implicated via orthology, IEA based on Pax6 (Rno)
- PECAM1 (platelet and endothelial cell adhesion molecule 1): marker, IEP PMID:22717029
- PIK3CG (phosphatidylinositol-4,5-bisphosphate 3-kinase catalytic subunit gamma): implicated, IAGP PMID:14627686
- RAPGEF4 (Rap guanine nucleotide exchange factor 4): implicated, IAGP PMID:14593429
- RELN (reelin): marker, IEP PMID:15820235 | implicated, IAGP PMID:11317216; IAGP PMID:20436377
- RPL10 (ribosomal protein L10): implicated, IAGP | implicated via orthology, IEA based on RPL10 (Sce)
- RPL10L (ribosomal protein L10 like): implicated via orthology, IEA based on RPL10 (Sce)
- RPP25 (ribonuclease P/MRP subunit p25): marker, IEP PMID:20632321
- SETDB1 (SET domain bifurcated histone lysine methyltransferase 1): implicated, IAGP PMID:23055267
- SLC25A12 (solute carrier family 25 member 12): implicated, IAGP PMID:15056512
- SLC6A4 (solute carrier family 6 member 4): implicated, IAGP PMID:11920155
- TNF (tumor necrosis factor): marker, IEP PMID:26418275
- TPH2 (tryptophan hydroxylase 2): implicated, IAGP PMID:15768392
- VLDLR (very low density lipoprotein receptor): marker, IEP PMID:15820235

Associated genes: implicated, IAGP (11):
- NLGN3 (neuroligin 3)
- NLGN1 (neuroligin 1)
- CAPRIN1 (cell cycle associated protein 1)
- NLGN4X (neuroligin 4 X-linked)
- PTCHD1 (patched domain containing 1)
- EIF4E (eukaryotic translation initiation factor 4E)
- SLC9A9 (solute carrier family 9 member A9)
- SHANK2 (SH3 and multiple ankyrin repeat domains 2)
- VAMP2 (vesicle associated membrane protein 2)
- NOVA2 (NOVA alternative splicing regulator 2)
- TMLHE (trimethyllysine hydroxylase, epsilon)

Shown not to apply (4):
- CNTNAP2 : not implicated, IAGP PMID:23277129
- FOXP2 : not implicated, IAGP PMID:15998549; IAGP PMID:12655497; IAGP PMID:12116195
- RELN : not implicated, IAGP PMID:15048647
- TPH2 : not implicated, IAGP PMID:16958027

Further genes annotated to more specific terms (43):
DOC2B, FOXP1, PTEN, YPEL4, RPH3A, ASPH, TLCD3A, ALDOA, KCTD10, KCTD13, ADSL, CACNA1C, PAGR1, PPP4C, KIF3C, CACNA1F, TAOK1, CORO1B, BCKDK, RPH3AL, ATXN2, TLCD3B, CORO6, YPEL3, ALDOB,
CORO1C, TUFM, TAOK3, DOC2A, TBX6, CACNA1D, TNFAIP1, MAPK1, KIF3B, MAPK3, ATXN2L, CORO1A, CDIPT, YPEL1, CACNA1S, TAOK2, YPEL2, ALDOC
